# disorganized placental labyrinth

Organism: Mus musculus (genes given as human orthologs)
Source: Harmonizome dataset MPO Gene-Phenotype Associations
Set type: phenotype
Association: gene-phenotype associations from phenotyping studies of knockout mice
Measurement: association by various assays depending on phenotype

derangement of the placental layers where embryonic blood vessels are surrounded by trophoblast cells and maternal blood (Mammalian Phenotype Ontology, MP_0011527)

Genes (7):
- CITED1 (Cbp/p300 interacting transactivator with ED-rich tail 1)
- CUL4B (cullin 4B)
- FGFRL1 (fibroblast growth factor receptor like 1)
- GAB1 (GRB2 associated binding protein 1)
- HGF (hepatocyte growth factor)
- HSD17B2 (hydroxysteroid 17-beta dehydrogenase 2)
- NSDHL (NAD(P) dependent 3-beta-hydroxysteroid dehydrogenase NSDHL)

Link: http://www.informatics.jax.org/searches/Phat.cgi?id=MP:0011527
